Relations of Homo sapiens CR1 in curated interaction databases, through Pathway Commons

CR1 interacts with C1QA (HPRD) [PMID 10528211]; C3 (HPRD) [PMID 9988761, 17051160]; C4A (HPRD) [PMID 8422437, 10528211]; C4B (HPRD) [PMID 10528211]; C4B_2 (HPRD) [PMID 10528211]; CD55 (HPRD) [PMID 11694537]; CFB (HPRD) [PMID 17051160]; CFH (HPRD) [PMID 17051160]; CFP (HPRD) [PMID 17051160]; CR1L (BioGRID) [PMID 33961781]; CR2 (BioGRID/HPRD) [PMID 1708808, 17051160]; FCN2 (IntAct) [PMID 23460739]; FCN3 (IntAct) [PMID 23460739]; FUT4 (HPRD) [PMID 3305706]; MASP1 (IntAct) [PMID 23460739]; MBL2 (IntAct) [PMID 23460739].